Organism: Homo sapiens
Source: CellMarker 2.0
Tissue: Intestine
Condition: normal

Marker genes (13):
- IL3RA (interleukin 3 receptor subunit alpha): reported as CD123; experiment (PMID 33762320)
- CD40 (CD40 molecule): experiment (PMID 31474370)
- CLEC4C (C-type lectin domain family 4 member C): reported as BDCA-2; experiment (PMID 33762320)
- PTPRC (protein tyrosine phosphatase receptor type C): reported as CD45; experiment (PMID 34875227)
- ITGAX (integrin subunit alpha X): experiment (PMID 34875227)
- CD274 (CD274 molecule): reported as PD-L1; experiment (PMID 31474370)
- SIRPα: experiment (PMID 34566985)
- LAMP3 (lysosome associated membrane protein 3): experiment (PMID 31474370)
- CCR7 (C-C motif chemokine receptor 7): experiment (PMID 31474370)
- I-A/E: experiment (PMID 34875227)
- CD86 (CD86 molecule): experiment (PMID 31474370)
- CD1C (CD1c molecule): experiment (PMID 33813036)
- BDCA-4: experiment (PMID 33762320)

Cell type: Dendritic cell, Intestine
Cell Ontology: CL:0000451
Papers: Single-Cell Analysis of Crohn's Disease Lesions Identifies a Pathogenic Cellular Module Associated with Resistance to Anti-TNF Therapy. Cell 2019 (PMID 31474370) | Tumor-infiltrating plasmacytoid dendritic cells are associated with survival in human colon cancer. Journal for immunotherapy of cancer 2021 (PMID 33762320) | Deep Analysis of the Peripheral Immune System in IBD Reveals New Insight in Disease Subtyping and Response to Monotherapy or Combination Therapy. Cellular and molecular gastroenterology and hepatology 2021 (PMID 33813036) | Optimal Isolation Protocols for Examining and Interrogating Mononuclear Phagocytes From Human Intestinal Tissue. Frontiers in immunology 2021 (PMID 34566985) | Stem-like intestinal Th17 cells give rise to pathogenic effector T cells during autoimmunity. Cell 2021 (PMID 34875227)
